PRKD3 (protein kinase D3)
Homo sapiens, PTMsigDB

Category: kinase substrate sites from in vitro kinase-to-phosphosite screens

Substrates and sites (91):
- ABCC1 (ATP binding cassette subfamily C member 1 (ABCC1 blood group)): S800
- ACACA (acetyl-CoA carboxylase alpha): S1762; S1766
- ACLY (ATP citrate lyase): S478
- ACTB (actin beta): S365
- AHNAK (AHNAK nucleoprotein): S210
- ALDOA (aldolase, fructose-bisphosphate A): T52
- AMPD2 (adenosine monophosphate deaminase 2): S87
- ARPC1B (actin related protein 2/3 complex subunit 1B): S333
- ASS1 (argininosuccinate synthase 1): S131; S134
- ATP5F1A (ATP synthase F1 subunit alpha): S176
- BCLAF1 (BCL2 associated transcription factor 1): S295
- BRAF (B-Raf proto-oncogene, serine/threonine kinase): S446
- CALU (calumenin): S69
- CAMSAP2 (calmodulin regulated spectrin associated protein family member 2): S437
- CAPZA1 (capping actin protein of muscle Z-line subunit alpha 1): S106
- CCDC6 (coiled-coil domain containing 6): S323
- COPS7B (COP9 signalosome subunit 7B): S118
- CWC27 (CWC27 spliceosome associated cyclophilin): S203
- DDX19A (DEAD-box helicase 19A): T467
- DHX38 (DEAH-box helicase 38): S211
- DMD (dystrophin): S446
- DUS3L (dihydrouridine synthase 3 like): T240
- DYNC1H1 (dynein cytoplasmic 1 heavy chain 1): S2384
- EEF1B2 (eukaryotic translation elongation factor 1 beta 2): S141
- EEFSEC (eukaryotic elongation factor, selenocysteine-tRNA specific): S28
- FAM120A (family with sequence similarity 120 member A): S944; S417
- GCN1 (GCN1 activator of EIF2AK4): S2657
- GFPT1 (glutamine--fructose-6-phosphate transaminase 1): S243
- GLRX3 (glutaredoxin 3): S117
- GNL1 (G protein nucleolar 1): S68
- GNL3L (G protein nucleolar 3 like): S42
- HDAC7 (histone deacetylase 7): S542; S461
- HIRIP3 (HIRA interacting protein 3): S357
- HSPA8 (heat shock protein family A (Hsp70) member 8): S541
- HSPB1 (heat shock protein family B (small) member 1): S83; S15; S176
- ILF3 (interleukin enhancer binding factor 3): S190
- KIF5B (kinesin family member 5B): S950
- LRRC47 (leucine rich repeat containing 47): T371
- MACF1 (microtubule actin crosslinking factor 1): S2362
- MAGED2 (MAGE family member D2): S246
- MARK3 (microtubule affinity regulating kinase 3): S464
- MCMBP (minichromosome maintenance complex binding protein): S193
- MSN (moesin): T465
- NCAPD2 (non-SMC condensin I complex subunit D2): S1333
- NCK1 (NCK adaptor protein 1): S85
- NCOA7 (nuclear receptor coactivator 7): S326; S104
- NUCLEOLIN (nucleolin multifunctional protein): S580
- NUSAP1 (nucleolar and spindle associated protein 1): S349
- P4HA1 (prolyl 4-hydroxylase subunit alpha 1): T364
- P4HB (prolyl 4-hydroxylase subunit beta): S427
- PGK1 (phosphoglycerate kinase 1): S387
- PLA2G4A (phospholipase A2 group IVA): S731
- PLCG1 (phospholipase C gamma 1): S1233
- PLIN3 (perilipin 3): S136; S163
- PLS3 (plastin 3): S339
- POLR1A (RNA polymerase I subunit A): S240
- PPP2R5A (protein phosphatase 2 regulatory subunit B'alpha): S472
- PRKAR2A (protein kinase cAMP-dependent type II regulatory subunit alpha): S58
- PRKD3 (protein kinase D3): S364; S41; S44; S539; S543; S731; S27; S30; S31; S37; T360; T535
- RACK1 (receptor for activated C kinase 1): S114
- RDX (radixin): S533
- RPL13 (ribosomal protein L13): S97
- RPL19 (ribosomal protein L19): S122
- RPL26 (ribosomal protein L26): S9
- RPL28 (ribosomal protein L28): S91
- RPRD2 (regulation of nuclear pre-mRNA domain containing 2): S1031
- RPS14 (ribosomal protein S14): S70
- RPS2 (ribosomal protein S2): T285
- RRM1 (ribonucleotide reductase catalytic subunit M1): S780
- SEC13 (SEC13 homolog, nuclear pore and COPII component): S184
- SERBP1 (SERPINE1 mRNA binding protein 1): S243
- SF3A1 (splicing factor 3a subunit 1): S451
- SMARCA4 (SWI/SNF related BAF chromatin remodeling complex subunit ATPase 4): S1349
- SNW1 (SNW domain containing 1): S232; S234
- SPAG9 (sperm associated antigen 9): S183
- SRRM2 (serine/arginine repetitive matrix 2): S1552
- SSB (small RNA binding exonuclease protection factor La): S94
- SUPT16H (SPT16 homolog, facilitates chromatin remodeling subunit): S650
- TAF7 (TATA-box binding protein associated factor 7): S171
- TBC1D25 (TBC1 domain family member 25): S506
- TBC1D4 (TBC1 domain family member 4): S485
- TMX1 (thioredoxin related transmembrane protein 1): S270
- TOP2B (DNA topoisomerase II beta): S1522
- TRIM28 (tripartite motif containing 28): S437
- UBR5 (ubiquitin protein ligase E3 component n-recognin 5): S115
- UCHL3 (ubiquitin C-terminal hydrolase L3): S128
- USP8 (ubiquitin specific peptidase 8): S718
- VHL (von Hippel-Lindau tumor suppressor): S15
- WARS1 (tryptophanyl-tRNA synthetase 1): S351
- WASHC2A (WASH complex subunit 2A): S1033
- ZC3HC1 (zinc finger C3HC-type containing 1): S354; T352
